negative regulation of fibroblast apoptotic process (GO:2000270)
Mus musculus, miEAA, GO Annotations mature

microRNAs (1):
- mmu-miR-24-3p
